Organism: Canis lupus familiaris
Source: Gene Ontology annotations
Aspect: molecular function
Evidence codes: IEA electronic annotation

Genes annotated directly (1):
- JCHAIN (joining chain of multimeric IgA and IgM): contributes to, IEA

Genes annotated directly: enables, IEA (7):
- HK1 (hexokinase 1)
- LYSMD3 (LysM domain containing 3)
- NOD1 (nucleotide binding oligomerization domain containing 1)
- NOD2 (nucleotide binding oligomerization domain containing 2)
- PGLYRP1
- PGLYRP2
- TLR2 (toll like receptor 2)

GO term: peptidoglycan binding
Interacting selectively and non-covalently, in a non-covalent manner, with peptidoglycan, any of a class of glycoconjugates found in bacterial cell walls.
Identifier: GO:0042834
Parent terms: is a glycosaminoglycan binding
